GO term: negative regulation of DNA binding
Species: Xenopus tropicalis
Database: Gene Ontology annotations
Description: Any process that stops or reduces the frequency, rate or extent of DNA binding. DNA binding is any process in which a gene product interacts selectively with DNA (deoxyribonucleic acid).
Identifier: GO:0043392
Synonyms: down regulation of DNA binding; down-regulation of DNA binding; downregulation of DNA binding
Parent terms: is a negative regulation of binding; is a regulation of DNA binding
Aspect: biological process
Evidence codes: ISS sequence or structural similarity

Genes annotated directly (1):
- id3 (inhibitor of DNA binding 3, HLH protein): acts upstream of or within, ISS
